GO term: chemokine receptor binding
Species: Canis lupus familiaris
Database: Gene Ontology annotations
Description: Binding to a chemokine receptor.
Identifier: GO:0042379
Parent terms: is a G protein-coupled receptor binding; is a cytokine receptor binding
Child terms with annotated genes: chemokine activity (36); CX3C chemokine receptor binding (2); CXCR chemokine receptor binding (10); CCR chemokine receptor binding (35)
Aspect: molecular function
Evidence codes: IEA electronic annotation; ISS sequence or structural similarity

Genes annotated directly (1):
- CCL25 (C-C motif chemokine ligand 25): enables, ISS

Genes annotated directly: enables, IEA (8):
- CCL17 (C-C motif chemokine ligand 17)
- CCL19 (C-C motif chemokine ligand 19)
- CCL20 (C-C motif chemokine ligand 20)
- CCL21 (C-C motif chemokine ligand 21)
- CCRL2 (C-C motif chemokine receptor like 2)
- CX3CL1 (C-X3-C motif chemokine ligand 1)
- CXCL12 (C-X-C motif chemokine ligand 12)
- S100A14 (S100 calcium binding protein A14)

Further genes annotated to more specific terms (46):
- CCL22 (C-C motif chemokine ligand 22)
- TFF2 (trefoil factor 2)
- CXCL16 (C-X-C motif chemokine ligand 16)
- CCL24 (C-C motif chemokine ligand 24)
- DEFB1 (defensin beta 1)
- CCL13 (chemokine (C-C motif) ligand 13)
- CBD103 (beta-defensin 103)
- DEFB109B (defensin beta 109B)
- CCL3 (chemokine (C-C motif) ligand 3)
- CNIH4 (cornichon family AMPA receptor auxiliary protein 4)
- CMTM1 (CKLF like MARVEL transmembrane domain containing 1)
- A0A8I3S2K6
- CCL14 (C-C motif chemokine ligand 14)
- DEFB4A (defensin, beta 4A)
- NES (nestin)
- CCL5 (C-C motif chemokine ligand 5)
- CCL7 (C-C motif chemokine ligand 7)
- CCL8 (C-C motif chemokine ligand 8)
- CCL1 (C-C motif chemokine ligand 1)
- CXCL17 (C-X-C motif chemokine ligand 17)
- A0A8I3MUT0
- A0A8I3S210
- NARS1 (asparaginyl-tRNA synthetase 1)
- CXCL14 (C-X-C motif chemokine ligand 14)
- LOC106557449 (alveolar macrophage chemotactic factor-like)
- CXCL8 (C-X-C motif chemokine ligand 8)
- CKLF (chemokine like factor)
- ITCH (itchy E3 ubiquitin protein ligase)
- DEFB110 (defensin beta 110)
- CCL2 (C-C motif chemokine ligand 2)
- PPBP (pro-platelet basic protein (chemokine (C-X-C motif) ligand 7))
- CCL16 (C-C motif chemokine ligand 16)
- LOC119879418 (beta-defensin 107A-like)
- CCL4 (chemokine (C-C motif) ligand 4)
- CCR2 (C-C motif chemokine receptor 2)
- GPR15LG (G protein-coupled receptor 15 ligand)
- CX3CR1 (C-X3-C motif chemokine receptor 1)
- CCL23 (chemokine (C-C motif) ligand 23)
- CXCL13 (C-X-C motif chemokine ligand 13)
- MSMP (microseminoprotein, prostate associated)
- CXCL10 (C-X-C motif chemokine ligand 10)
- DEFB114 (defensin beta 114)
- CCL28 (C-C motif chemokine ligand 28)
- CXCL11 (C-X-C motif chemokine ligand 11)
- LOC480601 (regakine-1-like)
- CCL26 (C-C motif chemokine ligand 26)
